GO term: histone H3K18ub reader activity
Species: Rattus norvegicus
Database: Gene Ontology annotations
Description: A histone reader that recognizes a histone H3 ubiquitinated at lysine 18.
Identifier: GO:0140254
Parent terms: is a histone H3 reader activity
Aspect: molecular function
Evidence codes: ISO sequence orthology; ISS sequence or structural similarity

Genes annotated directly (1):
- Dnmt1 (DNA methyltransferase 1): enables, ISS; ISO
